Caruncle
Homo sapiens, Harmonizome dataset DisGeNET Gene-Disease Associations

Link: https://www.disgenet.org/browser/0/1/0/C0849748
Set type: disease
Association: gene-disease associations curated from genetic association studies
Measurement: genetic association by data aggregation from genome-wide association and other genetic association studies

Genes (24):
- H4C9 (H4 clustered histone 9)
- H4C14 (H4 clustered histone 14)
- NR1I3 (nuclear receptor subfamily 1 group I member 3)
- H4C1 (H4 clustered histone 1)
- H4C4 (H4 clustered histone 4)
- H4C2 (H4 clustered histone 2)
- PAPPA (pappalysin 1)
- PRKAR1A (protein kinase cAMP-dependent type I regulatory subunit alpha)
- RSAD2 (radical S-adenosyl methionine domain containing 2)
- TRIM13 (tripartite motif containing 13)
- H4C11 (H4 clustered histone 11)
- H4C8 (H4 clustered histone 8)
- H4C5 (H4 clustered histone 5)
- H4C16 (H4 histone 16)
- H4C6 (H4 clustered histone 6)
- H4C3 (H4 clustered histone 3)
- BRAF (B-Raf proto-oncogene, serine/threonine kinase)
- CASR (calcium sensing receptor)
- H4C15 (H4 clustered histone 15)
- ARR3 (arrestin 3)
- H4C12 (H4 clustered histone 12)
- CXADR (CXADR cell adhesion molecule)
- H4C13 (H4 clustered histone 13)
- SPG7 (SPG7 matrix AAA peptidase subunit, paraplegin)
